# CTCF_A549_hg19_6 (part 1 of 2)

Organism: Homo sapiens
Source: Harmonizome dataset ENCODE Transcription Factor Binding Site Profiles
Set type: transcription factor binding site profile
Association: gene-transcription factor binding site profile associations by binding of transcription factor near transcription start site of gene in cell line
Measurement: transcription factor DNA-binding by ChIP-seq

Genes (3739):
A2ML1, AAA1, AAAS, AADAT, AAMDC, AANAT, AARS2, ABCA1, ABCA15P, ABCA17P, ABCA2, ABCA3, ABCB10, ABCB8, ABCC5, ABCD1, ABCD4, ABHD14A, ABHD14A-ACY1, ABHD14B, ABHD15, ABHD17C, ABI1, ABLIM3, ABR,
ABT1, ABTB2, ABTB3, ACAD10, ACADVL, ACBD4, ACBD5, ACCS, ACHE, ACIN1, ACKR3, ACOT1, ACOT13, ACSM1, ACSS2, ACTB, ACTL10, ACTR1A, ACVR1C, ACY1, ADAM12, ADAM15, ADAM17, ADAMTS16, ADAMTS17,
ADAMTS7, ADAMTSL2, ADAMTSL5, ADAP1, ADCK5, ADCY4, ADCY5, ADD2, ADGRB2, ADGRG2, ADIRF, ADISSP, ADM, ADNP, ADORA2B, ADPGK, ADPRS, ADRA1B, ADRA1D, ADRA2A, ADRA2B, ADRA2C, ADRM1, ADSL, ADSS1,
ADSS2, AFAP1L2, AFMID, AFP, AFTPH, AGAP3, AGBL3, AGFG1, AGO1, AGO2, AHCY, AHCYL1, AHSA1, AIPL1, AJAP1, AJM1, AJUBA, AKAP8L, AKR1B1, AKR1B15, AKR1C2, ALAD, ALCAM, ALDH1A2, ALDH3B1,
ALDH5A1, ALDH7A1, ALG10, ALG10B, ALG1L1P, ALG3, ALG5, ALK, ALKBH1, ALKBH2, ALKBH8, ALOXE3, ALPL, AMFR, AMMECR1L, AMZ1, ANGEL1, ANKAR, ANKH, ANKLE1, ANKLE2, ANKMY1, ANKRD10, ANKRD13B, ANKRD13D,
ANKRD17, ANKRD18A, ANKRD18B, ANKRD18DP, ANKRD19P, ANKRD2, ANKRD20A1, ANKRD20A11P, ANKRD20A2P, ANKRD20A3P, ANKRD20A4P, ANKRD20A5P, ANKRD20A8P, ANKRD31, ANKRD36, ANKRD36B, ANKRD39, ANKRD44, ANKRD46, ANKRD52, ANKRD53, ANKRD6, ANKRD63, ANKS6, ANO3,
ANO5, ANO6, ANP32B, ANTKMT, ANTXR1, ANXA2P2, ANXA2R, ANXA5, AOC2, AP2A2, AP3M2, AP4B1, AP4E1, AP5S1, APBA1, APBA3, APBB2, API5, APLN, APMAP, APOA1, APOA5, APOB, APOL2, APOO,
APP, APRT, AQP3, AQP6, AQP7, AQP7P1, AQP7P3, AQR, ARAF, AREG, ARF5, ARFGAP2, ARFIP1, ARFRP1, ARG2, ARHGAP22, ARHGAP26, ARHGAP27, ARHGAP42, ARHGDIA, ARHGEF12, ARHGEF16, ARHGEF17, ARHGEF39, ARHGEF40,
ARID2, ARID5B, ARK2N, ARL15, ARL2, ARL2-SNX15, ARL2BP, ARL4A, ARL5C, ARL6IP1, ARL6IP6, ARL8B, ARMC12, ARMC5, ARMCX6, ARMH3, ARPC3, ARPC5L, ARRB2, ARRDC3, ARSA, ARSG, ARSI, ART4, ARTN,
ARV1, ASAP2, ASB6, ASB9P1, ASF1A, ASF1B, ASGR1, ASIC1, ASNSD1, ASTL, ATAD2B, ATF1, ATF7IP, ATG101, ATG13, ATG16L1, ATG16L2, ATL1, ATL2, ATL3, ATM, ATMIN, ATN1, ATOSB, ATP1B3,
ATP2B4, ATP5F1D, ATP5MC2, ATP5ME, ATP5MJ, ATP6V0CP3, ATP6V0D1, ATP6V0E1, ATP6V1A, ATP6V1D, ATP6V1F, ATP6V1G2, ATP7A, ATP8B2, ATP8B3, ATXN1, ATXN3, ATXN7L1, ATXN7L3B, AVPR1A, AXIN1, AZGP1P1, AZIN1, B3GALNT2, B3GAT2,
B3GLCT, B4GALNT1, B4GALT4, B4GALT6, BACC1, BACE1, BAIAP2L1, BAK1, BAMBI, BARX2, BASP1, BASP1-AS1, BATF2, BATF3, BAZ2A, BBS10, BBS12, BBS5, BCAM, BCAP31, BCAR3, BCAS4, BCL11B, BCL2L1, BCL2L11,
BCL6B, BCL7C, BCO2, BCR, BCRP2, BCS1L, BDH2, BECN1, BEND3, BEND6, BEST4, BHLHE40, BHLHE41, BHMT, BICC1, BICD1, BICD2, BICDL2, BICDL3P, BIRC2, BIRC7, BIVM, BLTP2, BLVRB, BMP1,
BMP4, BMS1P1, BNIP1, BNIP2, BOD1, BOD1L1, BOLA2, BOLA2B, BOLA3, BOLA3-DT, BOLL, BORCS5, BPI, BPTF, BRAP, BRAT1, BRD7, BRD8, BRF2, BRPF3, BTBD17, BTBD18, BTC, BTF3, BTG1,
BZW1, C11orf24, C11orf86, C12orf42, C12orf56, C12orf57, C14orf119, C15orf40, C16orf86, C16orf95, C19orf12, C1orf115, C1orf220, C1orf50, C1orf52, C1QBP, C1QC, C1QL4, C1R, C1RL, C1RL-AS1, C1S, C20orf203, C2CD4A, C2CD4B,
C2CD5, C2orf72, C3orf18, C3orf36, C3orf80, C4orf46, C6orf89, C7orf57, C8G, C9orf163, C9orf40, C9orf50, CA11, CA14, CA2, CAB39, CABCOCO1, CABLES2, CACNA1S, CACNA2D1, CACNB3, CACNG7, CACYBP, CALB2, CALCB,
CALHM5, CALM2, CAMK2D, CAMLG, CAMTA2, CAPN1, CAPRIN2, CARINH, CARM1, CARMIL1, CARMIL2, CASKIN1, CASKIN2, CASP10, CASP6, CASP7, CASP8, CASTOR1, CATIP, CATSPER4, CATSPERD, CATSPERG, CATSPERZ, CAV1, CBL,
CBLL1, CBLN1, CBLN2, CBX2, CBX4, CBX6, CCBE1, CCDC107, CCDC110, CCDC124, CCDC127, CCDC142, CCDC144A, CCDC144BP, CCDC144CP, CCDC144NL, CCDC148, CCDC171, CCDC175, CCDC184, CCDC42, CCDC59, CCDC6, CCDC63, CCDC66,
CCDC7, CCDC71L, CCDC73, CCDC80, CCDC83, CCDC85A, CCDC85B, CCDC87, CCDC88C, CCDC97, CCER1, CCL1, CCL27, CCN1, CCN2, CCN3, CCNI2, CCPG1, CCR1, CCR10, CCS, CCZ1, CCZ1B, CD14, CD160,
CD164, CD209, CD22, CD274, CD276, CD300LB, CD300LG, CD38, CD58, CD6, CD80, CD8A, CDAN1, CDC14B, CDC20, CDC20B, CDC26, CDC34, CDC37, CDC40, CDC42BPG, CDC42EP1, CDC42EP2, CDC42EP4, CDC42SE1,
CDC50B, CDC7, CDC73, CDH1, CDH22, CDH23, CDH24, CDHR2, CDIPT, CDK11A, CDK11B, CDK13, CDK17, CDK2AP1, CDK3, CDK5RAP3, CDK9, CDKL4, CDKN1C, CDON, CDRT15P3, CDS2, CEACAM1, CEACAM3, CEACAM5,
CEACAM6, CEACAM8, CEBPA, CEBPB, CEBPD, CEBPE, CEBPG, CELF1, CELF5, CELSR3, CEMIP, CEMIP2, CENPB, CENPN, CENPS, CENPS-CORT, CENPV, CEP120, CEP135, CEP70, CEP85, CEP95, CERCAM, CERK, CERS1,
CES3, CETN4P, CFAP184, CFAP251, CFAP276, CFAP299, CFAP410, CFAP52, CFAP58, CFAP68, CFAP77, CFLAR-AS1, CGB1, CGB2, CGNL1, CHAF1A, CHCHD10, CHCHD6, CHCT1, CHD1L, CHD2, CHD9, CHGB, CHP1, CHPF,
CHRFAM7A, CHRM1, CHRNA3, CHRNA7, CHRND, CHRNE, CHST11, CHST13, CHST2, CHST7, CHSY1, CIAO3, CIART, CIB1, CIB2, CILK1, CILP, CIMIP2C, CIMIP5, CISD3, CITED2, CITED4, CIZ1, CKB, CKS1B,
CLASP2, CLCF1, CLCN2, CLCN3, CLDN1, CLDN2, CLDN6, CLEC11A, CLEC12B, CLGN, CLIP1, CLPB, CLTB, CLU, CMKLR1, CMPK2, CMTM3, CMTM4, CMTM8, CNEP1R1, CNIH1, CNN3, CNNM1, CNNM2, CNNM3,
CNNM4, CNOT11, CNPPD1, CNPY1, CNTFR, CNTNAP1, CNTNAP3, CNTNAP3B, CNTNAP4, COBLL1, COCH, COG1, COG2, COG8, COIL, COL12A1, COL13A1, COL14A1, COL16A1, COL1A1, COL1A2, COL20A1, COL22A1, COL26A1, COL27A1,
COL5A1, COL8A2, COL9A2, COLCA1, COMMD2, COMTD1, COPS5, COPZ1, COPZ2, COQ10A, CORIN, CORO1C, CORO2A, CORO2B, COX11, COX14, COX6A1, COXFA4L2, COXFA4L3, CPE, CPEB3, CPED1, CPNE2, CPNE4, CPNE7,
CPNE8, CPS1-IT1, CPSF1, CPZ, CRABP2, CRACDL, CRACR2A, CRB2, CRBN, CREB3, CREB3L2, CREB5, CREBBP, CREBZF, CREG2, CRELD1, CREM, CRH, CRIP1, CRIP3, CRIPT, CRKL, CRLF3, CRY1, CRYBB2P1,
CRYZ, CSF3, CSH1, CSH2, CSHL1, CSK, CSMD3, CSNK1A1, CSNK1G1, CSNK1G2, CSNK2A2, CSPP1, CST9, CT45A1, CT45A2, CT45A3, CT45A5, CT45A6, CT62, CTAG1A, CTAG1B, CTBP2, CTCF, CTCFL, CTDNEP1,
CTHRC1, CTNNA3, CTSA, CTSB, CTSL, CTSO, CTTNBP2NL, CTXN1, CUL5, CUX1, CXCL12, CXCL2, CXCL3, CXCL5, CXorf58, CYB561D1, CYB5R1, CYC1, CYP1B1, CYP20A1, CYP26A1, CYP26C1, CYP2A13, CYP2A6, CYP3A7,
CYP46A1, CYP51A1, CYREN, CYRIB, CYS1, CYTH3, D2HGDH, DAB2, DACT1, DACT3, DAD1, DAGLA, DALRD3, DAPK2, DAZAP1, DBIL5P, DBNDD1, DCAF5, DCC, DCLRE1B, DCTN1, DCTN6, DCTPP1, DCXR, DDAH1,
DDAH2, DDIT4, DDTL, DDX11L10, DDX11L2, DDX18, DDX20, DDX23, DDX46, DDX47, DDX5, DEAF1, DECR1, DECR2, DEF6, DEF8, DENND1C, DENND2C, DENND3, DENND4B, DENND6B, DENR, DEPDC1B, DEPTOR, DET1,
DGAT1, DGAT2, DGKA, DHRS13, DHRS4, DHRS4-AS1, DHRS4L1, DHRS7, DHX34, DHX8, DIAPH1, DIP2B, DIPK1A, DIPK2A, DIRAS2, DIRC3, DISP3, DKK1, DKK2, DLG4, DLK2, DLL3, DLL4, DLX2, DLX3,
DMAC2, DMAC2L, DMRT2, DMRTA1, DMTN, DNAAF2, DNAAF3, DNAH7, DNAJB2, DNAJC11, DNAJC22, DNASE1, DNER, DNLZ, DNM1, DNM1P41, DNM2, DNMBP, DNMT3A, DNMT3B, DNPEP, DNPH1, DOC2GP, DOCK3, DOCK5,
DOCK8, DOCK8-AS1, DOK2, DOP1A, DPAGT1, DPH1, DPH7, DPP3, DPP8, DPY19L1, DPYSL5, DRC12, DRC2, DRD1, DRD3, DSEL, DSN1, DTL, DTWD2, DTX4, DUSP1, DUSP10, DUSP11, DUSP13B, DUSP16,
DUSP23, DUSP5, DUSP9, DVL1, DYNC1LI2, DYNLL1, DYRK3, E2F3, E2F5, EARS2, ECE2, ECHDC2, ECI1, EDAR, EDN1, EEA1, EEF2, EEF2K, EEIG2, EFHD1, EFNA4, EFNB1, EFNB2, EFR3B, EGLN2,
EGR1, EGR2, EHBP1L1, EHD1, EHD2, EHD3, EID2, EID2B, EIF1, EIF1B, EIF2B4, EIF2B5, EIF2D, EIF2S1, EIF2S3, EIF3C, EIF3F, EIF3G, EIF5B, ELAPOR1, ELAPOR2, ELAVL3, ELF3, ELF5, ELFN2,
ELK4, ELL2, ELL3, ELMO1, ELMO3, ELMOD2, ELN, ELOF1, ELOVL2, ELOVL4, ELP5, ELP6, EME2, EML1, EML3, EMP2, ENC1, ENDOG, ENKD1, ENOPH1, ENOSF1, ENOX1, ENTREP2, EOGT, EOLA2,
EOMES, EP400, EPB41L4A, EPB41L4A-AS1, EPB41L4B, EPC1, EPDR1, EPHA1, EPHA4, EPHA6, EPHB1, EPHB2, EPHB3, EPHB4, EPHB6, EPHX1, EPN2, EPO, EPOP, EPOR, EPPIN, EPPIN-WFDC6, EPRS1, ERBB3, ERBIN,
ERC2, ERCC4, ERCC5, ERI2, ERLIN2, ERMN, ERMP1, ESAM, ESCO1, ESPL1, ESPN, ESRRA, ESS2, ESYT1, ESYT2, ETFDH, ETS2, EVPL, EVPLL, EXD1, EXD3, EXO1, EXOG, EXOSC6, EXOSC8,
EXT2, EXTL3, F10, F2R, F5, F8A1, F8A2, F8A3, FA2H, FADS1, FADS2, FAF2, FAHD2A, FAM106A, FAM106C, FAM111A, FAM124A, FAM131C, FAM133B, FAM151B, FAM156A, FAM162A, FAM167A, FAM167B, FAM171A1,
FAM171A2, FAM177B, FAM184A, FAM194C, FAM199X, FAM201A, FAM215A, FAM216A, FAM217B, FAM220A, FAM221A, FAM222A, FAM224A, FAM224B, FAM225A, FAM225B, FAM226A, FAM226B, FAM241B, FAM3C, FAM43A, FAM50B, FAM53B, FAM66A, FAM66B,
FAM66C, FAM66D, FAM66E, FAM78B, FAM89B, FANCI, FAR1, FARP1, FASN, FBXL19-AS1, FBXO11, FBXO16, FBXO17, FBXO33, FBXO34, FBXO4, FBXO43, FBXO6, FBXO7, FBXW5, FCHO2, FCHSD2, FDPS, FDX1, FDXACB1,
FEM1A, FERMT1, FES, FFAR1, FGD6, FGF1, FGF18, FGF19, FGF7, FGF8, FGFBP2, FGFBP3, FGFR1, FGFR4, FHIP2A, FHOD3, FIBCD1, FIBP, FIGLA, FIMP1, FIS1, FITM2, FJX1, FKBP10, FKBP7,
FLJ25758, FLJ33534, FLJ36777, FLJ42351, FLJ42627, FLJ45513, FLNA, FLNB, FLRT2, FLRT3, FLT3LG, FLT4, FLVCR2, FMC1, FMNL3, FMO4, FNDC1, FNDC5, FNDC8, FNTB, FOXA1, FOXA2, FOXA3, FOXD2, FOXE1,
FOXK1, FOXL2, FOXL2NB, FOXO1, FOXQ1, FOXS1, FRA10AC1, FRAT2, FRG1, FRG1BP, FRMD3, FRMD6-AS1, FRS2, FRS3, FST, FSTL4, FTCDNL1, FTSJ1, FUCA1, FUNDC1, FUT8, FXN, FXR2, FXYD3, FXYD5,
FXYD7, FYB2, FYTTD1, FZD5, FZD8, G3BP1, GAA, GAB2, GABBR2, GABPB2, GABRA5, GABRB1, GAD1, GADD45B, GADD45G, GALK1, GALNS, GALNT10, GALNT12, GALNT13, GALNT14, GALNT16, GALNT4, GALR2, GALT,
GAMT, GAREM1, GAREM2, GARIN1A, GASK1B, GATA3, GATAD1, GATB, GBA1LP, GBX1, GBX2, GCG, GCH1, GCLC, GCLM, GDF1, GDF5, GDF6, GDF7, GDPD1, GDPD2, GDPD3, GDPD5, GDPGP1, GEM,
GEMIN4, GFER, GFI1, GFI1B, GFM1, GGA1, GGACT, GGT3P, GGT7, GGT8P, GGTA1P, GGTLC2, GH1, GH2, GHR, GHRLOS, GINM1, GINS4, GIPC3, GJC3, GJD3, GLCE, GLI1, GLIPR1L1, GLIPR1L2,
GLIPR2, GLIS2, GLRA2, GLTP, GLTPD2, GLUD2, GMFB, GMIP, GMPS, GNA14, GNAI1, GNAS, GNAS-AS1, GNAT1, GNPDA1, GNPTAB, GOLT1A, GON7, GORASP2, GOSR1, GOT2, GP1BB, GPAT2, GPAT4, GPATCH4,
GPER1, GPKOW, GPN3, GPR108, GPR142, GPR156, GPR160, GPR3, GPR37L1, GPRASP1, GPRASP2, GPRC5A, GPRC5B, GPRIN1, GPX8, GRAMD1C, GRB2, GREB1L, GRIK4, GRIN2A, GRIN2C, GRIN3B, GRK2, GRK5, GRM8,
GRN, GRPR, GRWD1, GSDMB, GSE1, GSG1L, GSS, GSTA4, GSTP1, GTF2H2, GTF2H2B, GTF2H2C, GTF2H2C_2, GTF2IRD2, GTF2IRD2B, GTPBP10, GTPBP4, GUCY1A2, GUCY2EP, GULP1, GUSBP1, GUSBP15, GUSBP2, GUSBP3, GUSBP4,
GUSBP5, GXYLT1, GYG1, GYG2P1, GYS1, H19, H2AC20, H2AC21, H2AC25, H2AX, H2AZ1, H2AZ2, H2BC21, H2BC26, H3-3A, H3-3B, H3P6, H4C16, H4C2, H6PD, HACD2, HAO2, HAPLN1, HAPLN2, HAPLN3,
HARBI1, HAS2, HAS3, HAUS7, HAX1, HBEGF, HBQ1, HCG25, HCN1, HCN2, HCN3, HCRT, HCRTR1, HDAC10, HDAC5, HDAC7, HDDC3, HDGF, HDLBP, HEBP1, HEBP2, HECTD1, HECTD2, HECW2, HEPACAM2,
HERC5, HERC6, HES1, HES3, HES4, HEYL, HGFAC, HGSNAT, HIBADH, HIBCH, HIC1, HIF1AN, HINT2, HINT3, HIPK2, HIPK3, HLA-L, HLCS, HM13, HMG20A, HMGB3P1, HMGCR, HMGN2, HMX2, HNF1A-AS1,
HNF1B, HNRNPDL, HNRNPH3, HNRNPLL, HNRNPUL1, HOMER3, HOOK2, HOXA10, HOXA10-HOXA9, HOXA5, HOXB5, HOXC10, HPCA, HPCAL1, HPD, HPS6, HPX, HRK, HROB, HS1BP3, HS3ST1, HS3ST3B1, HSD17B1, HSD17B10, HSD17B14,
HSD17B6, HSD3B7, HSPA2, HTR1A, HTR1E, HTR7, HTR7P1, HUNK, HYAL2, IARS1, IBA57, ICA1L, ICAM1, IDE, IDH1, IDUA, IFFO1, IFI35, IFIH1, IFNL2, IFNL3, IFT22, IFT38, IFT46, IGBP1,
IGDCC4, IGF1R, IGF2, IGFBP3, IGFBP4, IGFBP5, IGFBP6, IGSF11, IGSF22, IGSF9, IKZF3, IL12A, IL12B, IL15RA, IL19, IL1RAP, IL1RAPL2, IL20, IL27, IL6, IL6R, ILF2, IMMP2L, IMP3, INAVA,
ING5, INHBE, INKA1, INKA2, INPP1, INPP4B, INPP5A, INPP5E, INPP5K, INSL6, INSR, INSRR, INSYN2A, INSYN2B, INTS1, INTS14, INTS15, INTS7, INTS8, IPO13, IPO9, IQCN, IQGAP2, IRAG1-AS1, IRAK1,
IRAK2, IRAK4, IRF9, IRGM, IRGQ, IRS1, IRS2, ISCU, ISG20L2, ISLR2, ISY1, ISY1-RAB43, ITFG2, ITGA1, ITGA10, ITGA2, ITGA3, ITGA4, ITGA6, ITGA9, ITGB3, ITLN2, ITM2C, ITPK1, ITPR2,
IVNS1ABP, JADE1, JADE2, JADE3, JAG1, JAG2, JAK2, JMJD6, JMJD8, JRK, JUN, JUP, KANK1, KAT2B, KAT5, KATNBL1, KAZALD1, KBTBD13, KCNA2, KCNA7, KCNB1, KCNC1, KCNC3, KCND1, KCND2,
KCNE1, KCNF1, KCNG3, KCNH1, KCNH4, KCNIP2, KCNJ11, KCNJ2, KCNJ6, KCNJ8, KCNK13, KCNK15, KCNK5, KCNN4, KCNQ3, KCNT1, KCNV1, KCTD11, KCTD12, KCTD15, KCTD18, KCTD19, KCTD6, KDELR1, KDM3B,
KDM7A, KHDC1, KHK, KHNYN, KIAA1328, KIAA1549, KIAA1549L, KIAA1671, KIF14, KIF1B, KIF20A, KIF22, KIF26A, KIF26B, KIF27, KIFAP3, KIFBP, KIFC2, KIRREL1, KIRREL3-AS3, KISS1R, KL, KLC2, KLC3, KLF1,
KLF16, KLF5, KLHDC10, KLHDC2, KLHDC8B, KLHDC9, KLHL12, KLHL15, KLHL22, KLHL30, KLK10, KMO, KMT2D, KMT5B, KPNA3, KPNA6, KPTN, KRT7, KRT82, KRT8P41, KRTAP5-10, KRTAP5-5, KRTCAP2, L2HGDH, LACTB2,
LAMA3, LAMB1, LAMC1, LAMC3, LAMTOR2, LASP1, LCAT, LCN8, LCOR, LCTL, LDAF1, LDHC, LENEP, LETM2, LETMD1, LGI4, LGR6, LHFPL7, LHX4, LIG3, LIMD1, LIMK2, LIN54, LIN7B, LINC00229,
LINC00240, LINC00254, LINC00273, LINC00324, LINC00466, LINC00475, LINC00482, LINC00518, LINC00574, LINC01011, LINC01600, LINC01621, LINC01963, LINC02210, LINC02249, LINC02716, LINC02870, LINC02875, LINC02908, LINC03040, LINGO1, LIX1, LKAAEAR1, LMBRD1, LMO1,
LMOD3, LMTK2, LOC100128076, LOC100130417, LOC100130950, LOC100130987, LOC100131655, LOC100132111, LOC100132352, LOC100132356, LOC100132741, LOC100133286, LOC100133920, LOC100190940, LOC100268168, LOC100287042, LOC100288069, LOC100288181, LOC100288778, LOC100289656, LOC100499194, LOC100505478, LOC100505549, LOC100505622, LOC100505658,
LOC100505666, LOC100505978, LOC100506474, LOC100507140, LOC100507373, LOC100507501, LOC100507577, LOC100630918, LOC100652770, LOC113230, LOC145783, LOC150776, LOC153684, LOC154761, LOC256880, LOC283194, LOC283731, LOC284009, LOC284080, LOC284632, LOC284837, LOC284950, LOC285626, LOC285847, LOC286190,
LOC339593, LOC344967, LOC388242, LOC439994, LOC440028, LOC440117, LOC440300, LOC440600, LOC613038, LOC63930, LOC642236, LOC642361, LOC643542, LOC645513, LOC646938, LOC648691, LOC653486, LOC727710, LOC727896, LOC727924, LOC728084, LOC728743, LOC729609, LOC729970, LOC730101,
LOC730102, LOC730668, LOC81691, LOC91450, LOC93622, LOH12CR2, LONP1, LOX, LOXHD1, LPAR1, LPCAT3, LPCAT4, LPGAT1, LPIN3, LPXN, LRATD1, LRATD2, LRCH1, LRFN2, LRIG2, LRP1, LRP10, LRP11, LRP4, LRRC10B,
LRRC3, LRRC36, LRRC37A3, LRRC3C, LRRC46, LRRC49, LRRC4C, LRRC59, LRRC71, LRRC8C, LRRC8C-DT, LRRK1, LRRN3, LSG1, LSM11, LSM4, LSMEM1, LSR, LTB4R2, LTBP1, LTBP2, LUC7L2, LURAP1L, LXN, LY6K,
LYL1, LYRM9, LYSMD3, LYST, LZIC, LZTR1, LZTS2, M6PR, MACF1, MACROH2A2, MADCAM1, MAF, MAFA, MAFB, MAFG, MAFG-AS1, MAGEL2, MAGIX, MALL, MAML2, MAN1C1, MAN2A1, MAN2A2, MAN2C1, MAP1LC3C,
MAP2, MAP2K1, MAP2K7, MAP3K12, MAP3K4, MAP3K5, MAP3K6, MAP4K2, MAP4K4, MAP4K5, MAP6D1, MAP7, MAPK14, MAPK1IP1L, MAPK8IP3, MAPK9, MAPKBP1, MAPT, MARCHF2, MARCHF5, MARCHF7, MARCHF9, MARCKS, MARCKSL1, MARF1,
MARK2, MARS1, MARVELD2, MAST1, MAT2A, MAT2B, MATCAP1, MATN2, MATN4, MB, MBD3, MBD5, MBTPS2, MC1R, MC3R, MC5R, MCFD2, MCIDAS, MCM10, MDM2, MDP1, MEAF6, MEAK7, MECOM, MECR,
MED11, MED12L, MED13, MED13L, MED14, MED23, MED4, MEF2D, MEG3, MEGF10, MEGF11, MEGF8, MEIOC, MELTF, MELTF-AS1, MERTK, MESP1, MESP2, MEST, MESTIT1, MET, METAP1, METRN, METTL17, METTL21A
